# regulation of protein localization to chromatin

Organism: Caenorhabditis elegans
Source: Gene Ontology annotations
Aspect: biological process
Evidence codes: IGI genetic interaction

Any process that modulates the frequency, rate or extent of protein localization to chromatin.

Genes annotated directly (2):
- ubxn-3 (UBX domain-containing protein 3): involved in, IGI with cdc-48.1 (happens during mitotic cell cycle, embryonic; has input cdt-1; has input evl-18; has input sld-5) PMID:26842564
- cdc-48.1 (Transitional endoplasmic reticulum ATPase homolog 1): involved in, IGI with ubxn-3 (happens during mitotic cell cycle, embryonic; has input cdt-1; has input evl-18; has input sld-5) PMID:26842564

Identifier: GO:1905634
Synonyms: regulation of protein localisation to chromatin
Parent terms: is a regulation of protein localization
Regulates: regulates protein localization to chromatin
